pot1
Homo sapiens, Harmonizome dataset GeneRIF Biological Term Annotations

protection of telomeres 1. This gene is a member of the telombin family and encodes a nuclear protein involved in telomere maintenance. Specifically, this protein functions as a member of a multi-protein complex that binds to the TTAGGG repeats of telomeres, regulating telomere length and protecting chromosome ends from illegitimate recombination, catastrophic chromosome instability, and abnormal chromosome segregation. Increased transcriptional expression of this gene is associated with stomach carcinogenesis and its progression. Alternatively spliced transcript variants have been described. [provided by RefSeq, Jul 2008] (NCBI Entrez Gene Database, 25913)

Set type: biological term
Association: gene-biological term associations from literature-supported statements describing functions of genes
Measurement: association by literature curation

Genes (12):
- ACD (ACD shelterin complex subunit and telomerase recruitment factor)
- AKT1 (AKT serine/threonine kinase 1)
- BLM (BLM RecQ like helicase)
- FOXP2 (forkhead box P2)
- HNRNPA1 (heterogeneous nuclear ribonucleoprotein A1)
- POT1 (protection of telomeres 1)
- RPA1 (replication protein A1)
- TERF1 (telomeric repeat binding factor 1)
- TERF2 (telomeric repeat binding factor 2)
- TERT (telomerase reverse transcriptase)
- TPP1 (tripeptidyl peptidase 1)
- WRN (WRN RecQ like helicase)
